rno-miR-34b-5p
Rattus norvegicus, miRDB v6.0

Method: targets predicted by MirTarget, scored from 50 to 100; a score above 80 is most likely real

Predicted targets, score 80 to 90 (67):
Adgrg2, Ahcyl2, Asic2, Astn1, Baalc, Bdkrb2, Bmp3, Bnc2, C15h8orf58, Calcr, Ccne2, Cntn2, Crkl, Ctnnd2, Dcx, Dgkz, Dpp3, E2f6, Edn2, Elmod1, Eml5, F13b, Fam107a, Fam167a, Fbxo30,
Frk, Gpr165, Ing5, Kcna6, Kidins220, Lhx2, Map2k1, Mex3c, Mgat4a, Mycn, Nectin1, Nrip3, Olig3, Pdgfra, Plod1, Pnoc, Ppfia1, Ppp2r3a, Prtg, Ptpn4, Rap1gds1, Rgs9, Rtn4rl1, Sack1h, Sar1a,
Scd, Sft2d2, Shkbp1, Slc25a54, Slc44a2, Slc6a1, Snx15, Strn3, Taf5, Ubp1, Ucn2, Usf1, Vat1, Xpo5, Zfp281, Zfp644, Zic5

Predicted targets, score 90 to 100 (26):
Agtrap, Akap6, Ap1s2, Arhgap1, Camta1, Capn5, Daam1, Fam76a, Fgd6, Gmfb, Grem2, Htr2c, Kitlg, Letm2, Nav3, Notch1, Pacs1, Ppp1r11, Rras, Slc35g2, Tbl1xr1, Tmem79, Ttc19, Ubl4a, Vamp2,
Zmym4

Transcript models since retired from RefSeq, score 80 or more (2):
NM_001009424, NM_001108175
